Organism: Xenopus tropicalis
Source: Alliance of Genome Resources disease annotations
Evidence codes: IEA electronic annotation

Associated genes (1):
- xrcc1 (X-ray repair complementing defective repair in Chinese hamster cells 1): implicated via orthology, IEA based on XRCC1 (Hsa)

Disease: autosomal recessive spinocerebellar ataxia 26
An autosomal recessive cerebellar ataxia that has material basis in compound heterozygous mutation in the XRCC1 gene on chromosome 19q13.
Identifier: DOID:0080260
Synonyms: SCAR26
Parent terms: is a autosomal recessive cerebellar ataxia
